Organism: Homo sapiens
Source: Enrichr library Rare Diseases AutoRIF ARCHS4 Predictions
Set type: genes associated with a disease
Resource: https://amp.pharm.mssm.edu/geneshot/

Genes (200):
ACSL1, ADA2, ADAM8, ADGRE2, ADORA2A, ALOX5, AMPD3, AOAH, AP5B1, APOBR, APOL3, APOL6, AQP9, ARAP1, ARHGAP27, ARHGAP30, ARHGAP4, ARRB2, BCL3, C1QC, C3AR1, C5AR1, CASP1, CASP4, CASP5,
CCR1, CCR5, CCRL2, CD14, CD163, CD274, CD4, CD53, CD68, CEBPB, CLEC4E, CLEC7A, CSF1R, CSF2RB, CTSS, CTSZ, CXCL16, CYBA, CYBB, CYTH1, CYTH4, DDX60L, DHX58, DOCK2, EFHD2,
EHBP1L1, EHD1, ELF4, ELL, EMILIN2, FCER1G, FCGRT, FERMT3, FGR, FMNL1, GBP2, GMIP, GPR132, GPR84, GPSM3, GRAMD1A, GRN, HCK, HCLS1, HELZ2, HK3, HLA-A, HLA-B, HLA-E, ICAM1,
IFI30, IFNGR2, IL10RA, IL17RA, IL1RN, IL6R, IRF1, IRF5, ITGAM, ITGAX, LACTB, LAPTM5, LCP1, LCP2, LGALS9, LILRA3, LILRA5, LILRA6, LILRB1, LILRB2, LILRB3, LILRB4, LILRB5, LITAF, LRRC25,
LSP1, LYN, MAN2B1, MGAT1, MMP19, MOB3C, MPEG1, MX2, MYD88, MYO1F, MYO1G, MYO9B, NADK, NCF1, NCF1B, NCF1C, NCF2, NCF4, NCKAP1L, NFAM1, NFKB1, NFKB2, NFKBIE, NINJ1, NOD2,
NPL, OGFR, OSCAR, PARP10, PARP12, PARP14, PFKFB3, PIK3AP1, PIK3R5, PILRA, PLAUR, PLBD1, PLCB2, PLEKHO1, PLEKHO2, PPM1M, PPP1R18, PRKCD, PSAP, PTAFR, PTPN6, PTPRE, RASSF5, RELB, RHOG,
RIN3, RNF149, RNF19B, RPS6KA1, SBNO2, SECTM1, SIGLEC1, SIGLEC9, SIRPA, SLAMF7, SLC11A1, SLC15A3, SLC2A6, SLC43A2, SLC7A7, SMAP2, SOD2, SPI1, SQOR, STAT6, STX11, STXBP2, SUSD6, TAP1, TBXAS1,
TCIRG1, TEP1, THEMIS2, TICAM1, TLR2, TLR4, TLR8, TMEM127, TNFAIP2, TNFAIP8, TNFRSF14, TNFRSF1B, TNIP1, TOM1, TRAF1, TRIM25, TYMP, TYROBP, UNC93B1, VASP, VAV1, VSIR, WAS, WIPF1, ZC3H12A

Gene set: Pediatric Crohns disease
